ionotropic glutamate receptor activity (GO:0004970)
Homo sapiens, miEAA, GO Annotations indirect mature

microRNAs (72):
- hsa-miR-190a-3p
- hsa-miR-6875-3p
- hsa-miR-365b-5p
- hsa-miR-8064
- hsa-miR-6728-3p
- hsa-miR-6732-5p
- hsa-miR-448
- hsa-miR-6071
- hsa-miR-1277-5p
- hsa-miR-6077
- hsa-miR-6792-3p
- hsa-miR-1185-1-3p
- hsa-miR-6757-3p
- hsa-miR-4779
- hsa-miR-3190-3p
- hsa-miR-4778-3p
- hsa-miR-765
- hsa-miR-6745
- hsa-miR-484
- hsa-miR-7110-5p
- hsa-miR-7111-3p
- hsa-miR-4659b-3p
- hsa-miR-124-3p
- hsa-miR-338-3p
- hsa-miR-365a-5p
- hsa-miR-8485
- hsa-miR-6804-5p
- hsa-miR-144-3p
- hsa-miR-617
- hsa-miR-4686
- hsa-miR-6752-5p
- hsa-miR-3140-3p
- hsa-miR-5589-5p
- hsa-miR-93-3p
- hsa-miR-6842-5p
- hsa-miR-101-3p
- hsa-miR-493-5p
- hsa-miR-670-3p
- hsa-miR-634
- hsa-miR-1185-2-3p
- hsa-miR-3692-5p
- hsa-miR-1226-3p
- hsa-miR-4659a-3p
- hsa-miR-6780a-3p
- hsa-miR-4731-5p
- hsa-miR-586
- hsa-miR-4670-5p
- hsa-miR-6124
- hsa-miR-6749-3p
- hsa-miR-181b-5p
- hsa-miR-5699-3p
- hsa-miR-7-5p
- hsa-miR-3177-5p
- hsa-miR-4691-5p
- hsa-miR-5581-3p
- hsa-miR-363-5p
- hsa-miR-335-5p
- hsa-miR-1228-3p
- hsa-miR-4421
- hsa-miR-329-3p
- hsa-miR-6747-5p
- hsa-miR-1255b-2-3p
- hsa-miR-362-3p
- hsa-miR-6748-3p
- hsa-miR-4666a-5p
- hsa-miR-1238-3p
- hsa-miR-1278
- hsa-let-7f-2-3p
- hsa-miR-6773-3p
- hsa-miR-5193
- hsa-miR-5011-5p
- hsa-miR-6881-3p
